# regulation of cilium beat frequency

Organism: Mus musculus
Source: Gene Ontology annotations
Aspect: biological process
Evidence codes: IBA biological aspect of ancestor; IEA electronic annotation; IMP mutant phenotype; ISO sequence orthology; ISS sequence or structural similarity

Any process that modulates the frequency of cilium movement, the directed, self-propelled movement of a cilium.

Genes annotated directly (9):
- Dnah11 (dynein, axonemal, heavy chain 11): acts upstream of or within, ISO
- Dnaaf1 (dynein, axonemal assembly factor 1): involved in, IEA; ISO
- Spag6l (sperm associated antigen 6-like): acts upstream of or within, IMP (occurs in tracheal epithelial cell; occurs in trachea epithelium) PMID:25333478
- Cfap43 (cilia and flagella associated protein 43): involved in, IMP PMID:31884020
- Ccdc40 (coiled-coil domain containing 40): acts upstream of or within, ISO | involved in, ISO
- Cyb5d1 (cytochrome b5 domain containing 1): involved in, ISS
- Ccdc39 (coiled-coil domain containing 39): acts upstream of or within, ISO
- Cfap206 (cilia and flagella associated protein 206): involved in, IMP PMID:32376681; IBA
- Odad2 (outer dynein arm docking complex subunit 2): acts upstream of or within, ISO

Further genes annotated to more specific terms (9):
- Bbs1 (Bardet-Biedl syndrome 1)
- Bbs2 (Bardet-Biedl syndrome 2)
- Bbs4 (Bardet-Biedl syndrome 4)
- Catsper1 (cation channel, sperm associated 1)
- Cfap20 (cilia and flagella associated protein 20)
- Cfap45 (cilia and flagella associated protein 45)
- Gas2l2 (growth arrest-specific 2 like 2)
- Mkks (McKusick-Kaufman syndrome)
- Ttll6 (tubulin tyrosine ligase-like family, member 6)

Identifier: GO:0003356
Synonyms: regulation of microtubule-based flagellum beat frequency
Parent terms: is a regulation of cilium movement
Child terms with annotated genes: regulation of cilium beat frequency involved in ciliary motility (9)
